Phenotype: Juvenile cataract
Species: Homo sapiens
Database: Human Phenotype Ontology gene annotations
Description: A type of cataract that is not apparent at birth but that arises in childhood or adolescence.
Identifier: HP:0001118
Parent terms: is a Cataract

Genes with this phenotype in their diseases (11):
- NACC1 (nucleus accumbens associated 1): Severe neurodevelopmental disorder with feeding difficulties-stereotypic hand movement-bilateral cataract (ORPHA:500545, occasional)
- SPTBN1 (spectrin beta, non-erythrocytic 1): developmental delay, impaired speech, and behavioral abnormalities (OMIM:619475, 1/29)
- FAR1 (fatty acyl-CoA reductase 1): Fatty acyl-CoA reductase 1 deficiency (ORPHA:438178, frequent)
- LEMD2 (LEM domain nuclear envelope protein 2): cataract 46 juvenile-onset (OMIM:212500, 19/19)
- MECP2 (methyl-CpG binding protein 2): X-linked intellectual disability-psychosis-macroorchidism syndrome (OMIM:300055, 1/2)
- ADNP (activity dependent neuroprotector homeobox): Helsmoortel-Van der Aa syndrome (ORPHA:404448, very rare)
- CYP27A1 (cytochrome P450 family 27 subfamily A member 1): Cerebrotendinous xanthomatosis (ORPHA:909, very frequent)
- RDH11 (retinol dehydrogenase 11): Retinitis pigmentosa-juvenile cataract-short stature-intellectual disability syndrome (ORPHA:436245, very frequent)
- TGM3 (transglutaminase 3): uncombable hair syndrome 2 (OMIM:617251)
- ANAPC1 (anaphase promoting complex subunit 1): Rothmund-Thomson syndrome type 1 (OMIM:618625, 10/10); Rothmund-Thomson syndrome type 1 (ORPHA:221008, very frequent)
- RECQL4 (RecQ like helicase 4): Rothmund-Thomson syndrome type 2 (ORPHA:221016, very rare)
